# ABplaapaaaa

Organism: Caenorhabditis elegans
Source: WormBase anatomy annotations

Embryonic cell of pedigree ABplaapaaaa, precursor of hyp3 syncytium.

Genes expressed here (4):
- elt-6 (Transcription factor elt-6): WBPaper00004833
- egl-18 (Putative transcription factor egl-18): WBPaper00004833
- hcp-3 (Histone H3-like centromeric protein hcp-3): uncertain, WBPaper00005281
- ten-1 (EGF-like domain-containing protein;Teneurin-1;Tox-GHH domain-containing protein): WBPaper00025239

Identifier: WBbt:0006285
Parent terms: is a embryonic cell
